Organism: Rattus norvegicus
Source: miEAA, miRTarBase mature

microRNAs (1):
rno-miR-181c-5p

microRNA set: COX1
